Organism: Mus musculus
Source: Alliance of Genome Resources disease annotations
Evidence codes: IEA electronic annotation

Associated genes (1):
- Slc5a2 (solute carrier family 5 (sodium/glucose cotransporter), member 2): implicated via orthology, IEA based on SLC5A2 (Hsa)

Disease: familial renal glucosuria
A renal glycosuria that has material basis in homozygous, compound heterozygous, or heterozygous mutation in the SLC5A2 gene on chromosome 16p11.2.
Identifier: DOID:0070613
Synonyms: familial renal glycosuria; FRG; hereditary renal glycosuria; SGLT2 deficiency; SLC5A2-RELATED CONDITION
Parent terms: is a autosomal dominant disease; is a autosomal recessive disease; is a renal glycosuria
